Transcription factor: ZNF517 (zinc finger protein 517)
Species: Homo sapiens
Database: ChEA3 tissue library, pancreas
Content: genes co-expressed with the factor in samples of this tissue

Co-expressed genes (300):
OPLAH, MROH1, SLC26A6, KIFC2, INO80E, IDUA, NRBP2, CC2D1A, KMT2B, ZNF500, STAG3L1, GATD1, CICP14, STAG3L3, AP000347.2, DHX34, GLI4, RABEP2, ZFTRAF1, SPRN, MIGA2, SPDYE3, MAP2K7, DGKQ, UBALD1,
ASPSCR1, LRRC14, ZNF707, AC007000.10, CARD14, CPSF1, FAAP100, CCDC57, STK25, HDAC10, NUTM2G, TRPV1, CAPN10, CCDC142, GAK, DCAF15, BRAT1, TSNARE1, PNKP, UNKL, SPPL2B, PCSK4, DGAT1, RAB40C, D2HGDH,
SPATA20, MRI1, DTX2P1, CABIN1, RDH13, ANKMY1, ZNF205, KAT2A, UCKL1, TUBA3D, GGA1, SPDYE4, TEPSIN, CLASRP, SH2B1, TBC1D17, ZNF783, TRMT1, ABCC10, ZMIZ2, E4F1, SPDYE10, ZDHHC8, HGS, FLYWCH1,
STAG3L2, ANAPC2, INPP5E, INTS11, MNT, PIDD1, WASH6P, SIRT7, POLRMT, BRF1, AC145212.2, RHOT2, ANGPTL8, WASH2P, SLC27A1, CLCN7, MST1P2, FBXL6, LRSAM1, SYMPK, REXO1, TMEM259, ZNF276, ADCK5, TRIM11,
CIAO3, HSF1, STK11, DDX51, AP000347.4, MTA1, APBA3, ENGASE, MZF1, OR6L2P, PLD2, LZTS2, TSC2, NFATC2IP, ZFP41, TAFAZZIN, C1orf159, SNRNP70, JRK, PACS2, YJU2B, NOXA1, ASLP1, RP11-274B21.3, PPIL2,
ZNF692, SIN3B, MAU2, ATP13A1, SLC12A9, SELENOO, ZNF335, CEP131, RABL6, MAVS, AGAP5, PKD1P6, AC093838.4, DDX11, GTF2IRD1, LIME1, POLM, ANKS3, FASTK, EML3, ZNF444, FHIP2B, NEIL1, GRAMD1A, WASH7P,
CACTIN, TRMT2A, SLC26A1, RP11-252A24.2, RNF207, NPEPL1, PHYKPL, PICK1, SH3GLB2, NEURL4, TMEM44, ATAD3B, DOCK6, ADAMTS13, PILRB, ZBTB48, MYL5, MC1R, ASB6, FOSL1P1, TUBGCP6, MFSD12, DUS1L, PPP1R12C, SLC8B1,
LCAT, ZGPAT, BTBD2, TRABD, ZNF653, PROSER3, INSL3, LLGL2, ZNF785, LZTR1, WDR81, ING5, RECQL5, FCSK, PPP1R16A, FBF1, RPL31P58, ATP6V0CP1, AP5Z1, SLC4A3, GOLGA8A, MIB2, RP11-291L22.9, CTC-250P20.2, MBD3,
SNAPC4, SH3GL1P3, MTG2, CCDC9, THBS3, TRPM4, XAB2, IRF3, AGAP4, FAM156B, ADAT3, EME2, SIX5, MAPK8IP3, KMT5C, PIGQ, ZNF526, LRRC56, CAPN15, GSDMD, RP11-359B20.1, ARRDC1, MUM1, ESRRA, CROCC,
PRR5, AGAP3, CROCCP3, DENND6B, VPS9D1, MAN2C1, ZNF316, DENND4B, KRI1, TOP3B, AGAP6, KRT18P5, TNRC18, ABHD17A, ARHGEF1, SHROOM1, PLA2G6, ZACN, FHOD1, TRAPPC14, RFX1, CENPT, RRN3P3, INO80B, RP11-356I18.1,
SPSB3, ARFGAP1, CLCN2, FZR1, NBEAL2, ZNF784, OGFR, TECPR1, SHARPIN, CDK10, FBXL8, TSEN54, CHKB, TONSL, RHOT1P1, TRAF2, MAST2, LPIN3, ENOSF1, PRR12, ZNF213, DNASE1, ATG4B, CDC37, SLC38A7,
FBXO46, TEKTIP1, PCED1A, DMWD, SPDYE16, NSUN5P1, VPS28, NEK8, EGFL8, ZBTB7A, ZBTB12BP, ELMO3, MIER2, SULT1A3, RPUSD1, GIGYF1, ABCA7, TYK2, SGSH, PNPLA2, C9orf50, YRDCP1, RRP7BP, ARRDC2, WDR90
